# GO0007080 mitotic metaphase plate congression

Organism: Mus musculus
Source: miEAA, miRWalk GO mature

microRNAs (1):
mmu-miR-15a-5p
